TBRG4 K562
Homo sapiens, ENCODE eCLIP, as collected in the RBP Gene Set Collection v1.0

Content: genes whose RNA carries reproducible eCLIP peaks of the protein in the named cell line

Bound RNAs (157):
ERCC6L2, LINC00115, TEX14, MIR4449, GFOD3P, ICAM5, PLEKHB2, HBP1, ATP6V0C, RILPL1, PNPLA7, RNA5SP149, COL18A1, DANCR, RNA5SP387, RNA5SP248, BCOR, RC3H2, RNA5SP225, SPI1, THAP9-AS1, C12orf57, NSUN6, MIR3667HG, GSE1,
DAZAP1, ASMTL-AS1, SEC31A, FAM120B, PIAS4, ZNF706, EIPR1, GAR1, RXRA, ERCC1, C22orf39, FLVCR2, TMEM242, ABO, PLXDC1, PUM1, SNORD98, BSG, SNORD38B, GET4, SUN1, DHRS3, PHF2, AGAP3, DDX5,
MTND4P35, TBC1D14, RTN4, SNHG16, CEP295, MTCO1P2, SEMA4C, RASA3, SCARNA9, GAS5, ACTN4, AKAP6, SMAP2, CBFA2T3, SNORD72, HSPA9, RNA5SP359, IER2, RNA5SP289, SNORA49, KCNJ6, EMC10, ADARB1, MUC4, PNN,
SLC38A10, SYNCRIP, SNORD63, GAS6, SNORD96A, RPL23A, ANKRD11, RPS8, PPIA, FOXK2, RCC1, TMEM74B, EP400, EHBP1L1, IGFL2-AS1, DDAH2, PHRF1, ABCA13, TNKS, NEAT1, CCAR1, RNU6-9, RNA5SP259, FZD3, CCNY,
HIRA, RNU7-1, MTCL2, HNRNPU, NCOR2, KCTD15, ILRUN, CEP72, SLC12A7, PTBP1, SNORD1A, STRBP, SNHG3, KLHDC4, CTBP1, SNORD90, FUS, HMGCS1, SNORD42B, SNORD3B-1, LRRC41, SNRNP70, SEC14L1, CLIC1, OAZ1,
CLPTM1L, SNORA73A, GATA2-AS1, SLC37A3, KBTBD11-OT1, ARID1A, RANBP1, TAL1, MNMIP1, RPL37, MIR17HG, TSPEAR-AS1, ACTB, PXMP2, RN7SKP292, GPI, EGFL7, RNA5SP481, PTMA, UNKL, TGIF1, BBC3, DRD4, ZFPM1, XPO1,
RACK1, KIF5C-AS1, DSCR4, DVL1, SQSTM1, ARHGEF10, SLC6A8
